glycinergic synapse
Mus musculus, Gene Ontology annotations

A synapse that uses glycine as a neurotransmitter.

Identifier: GO:0098690
Parent terms: is a synapse
Aspect: cellular component
Evidence codes: EXP inferred from experiment; IBA biological aspect of ancestor; IDA direct assay; IEA electronic annotation; IMP mutant phenotype; ISO sequence orthology

Genes annotated directly (12):
- Glra1 (glycine receptor, alpha 1 subunit): is active in, IDA (part of medulla oblongata) PMID:28724750; IMP (part of medulla oblongata) PMID:28724750; IBA; ISO | located in, IEA
- Glra2 (glycine receptor, alpha 2 subunit): is active in, IDA (part of retina) PMID:19528249; IMP (part of retina) PMID:19528249; IBA | located in, IEA
- Glra3 (glycine receptor, alpha 3 subunit): is active in, IDA (part of brainstem) PMID:26851771; IMP (part of brainstem) PMID:26851771; IBA; ISO | located in, IEA
- Glra4 (glycine receptor, alpha 4 subunit): is active in, IDA (part of retina) PMID:17154252; IBA | located in, IEA
- Glrb (glycine receptor, beta subunit): is active in, IDA (part of brainstem) PMID:16672662; IMP (part of brainstem) PMID:16672662; IBA; ISO; 1 more | located in, IEA
- Hspa8 (heat shock protein family A (Hsp70) member 8): is active in, IDA (part of spinal cord) PMID:21209184; ISO; IEA | located in, IEA
- Iqsec3 (IQ motif and Sec7 domain 3): is active in, IDA (part of spinal cord) PMID:21198641
- Itgb3 (integrin beta 3): is active in, ISO; IEA
- Nlgn2 (neuroligin 2): is active in, IDA (part of brainstem) PMID:19755106; IMP (part of brainstem) PMID:19755106
- Nlgn4l (neuroligin 4-like): is active in, IDA (part of retina) PMID:21282647; IMP (part of retina) PMID:21282647
- Nppa (natriuretic peptide type A): is active in, ISO; IEA
- Slc6a5 (solute carrier family 6 (neurotransmitter transporter, glycine), member 5): is active in, IDA (part of medulla oblongata) PMID:14622583; IDA (part of spinal cord) PMID:14622583; IMP (part of medulla oblongata) PMID:14622583; IMP (part of spinal cord) PMID:14622583; 3 more

Genes annotated directly: is active in, ISO (6):
- Chrna7 (cholinergic receptor, nicotinic, alpha polypeptide 7)
- Itgb1 (integrin beta 1 (fibronectin receptor beta))
- Arhgef9 (CDC42 guanine nucleotide exchange factor 9)
- Kcnc4 (potassium voltage gated channel, Shaw-related subfamily, member 4)
- Eif2b2 (eukaryotic translation initiation factor 2B, subunit 2 beta)
- Gphn (gephyrin)
